Organism: Homo sapiens
Source: ChEA3 tissue library, upper GI
Content: genes co-expressed with the factor in samples of this tissue

Co-expressed genes (300):
AC060834.2, PCDHB8, RP11-344P13.3, MMP21, RPS15AP1, SPACA3, ST13P5, FSIP1, PRKN, DPYSL4, SNORC, PCSK4, HTATSF1, KCNK3, MBTD1, NKX6-1, CTD-2561J22.3, SMIM30, RP11-165H4.2, ARB2A, BRK1, FICD, GPR137, AC010733.5, ABCA10,
ZNF579, RP11-73B8.1, LRRTM1, IL31RA, CTB-95D12.1, DNAJC8, RP11-48B14.1, S100A13, CYLC2, ATP1B2, MTND6P3, RP1-228P16.1, MIP, CTD-2651B20.4, FAM171A1, CCDC159, LYSMD2, MBL1P, ADAM22, RP11-96C23.11, UBTD1, BBS9, GAS2, MPZL1, LRRC4B,
ECI1, MAP2K5, ZNF404, KCNH7, POU6F1, THAP8, RP1-191J18.65, LRRC75B, RFNG, APEH, SGCB, ZBTB26, MTCO1P25, ABCA17P, CD40LG, SEC31B, PPP1R1C, PTCHD1, GBA1LP, TLCD4-RWDD3, BRD2, PCLO, RAB40B, SNU13, EPN2,
MKNK1, ARGFXP1, DNAJC28, PCDH7, SCAND1, DNAJC19, AC004019.10, HEPHL1, UEVLD, NFIA, GATA3, RASA3, IGHVII-23-1, MZT2B, TCEA2, FNDC1, RPSAP36, C16orf95, HCFC2, ZDHHC24, RPL37P23, SRSF2, MRAP2, PPP1R11, C1orf87,
RNF220, CTD-3092A11.1, DNAI2, TPBG, DTX3, RP11-686D22.7, ROMO1, ZNF584, TSC1, CACUL1, FGF9, HMGCL, ANKRD36B, TMPRSS15, AGER, RP11-347C18.1, TRAF5, CNTN2, STAMBPL1, RGL1, ZNF235, RCOR3, ZSWIM5P2, GALNT9, AGAP1,
PLXND1, PCMTD1, SUSD6, TRAPPC4, PRPF40B, CLHC1, LSMEM2, POLR3K, ZNF532, GTF2IP1, ADCK5, FAM24B, LRRN3, CATSPERE, MTG1, CFAP418, RPAIN, SGCE, PCYT1B, ZNF565, AC023908.1, AFG3L2, NEURL1B, AP5S1, GAB3,
CASC3, BICD1, KLHL14, MARCKS, RASL11B, C1orf52, AGBL4, FXYD6, RND2, RP11-467J12.3, MTCYBP3, GFRA1, PHEX, SLC4A1APP2, KATNBL1, RPL3P3, PARP11, TMEM156, GSPT2, PAIP1P1, EMC9, GP6, SUSD1, CD180, TLR6,
RPL7AP65, DDX59, KDELR1, VN1R80P, ELOCP32, PCDH15, USP40, SPATA31C1, RP11-570J4.1, NAA25, DDIT4, FOXO3, CCDC136, FAM135B, PPIAP6, ME3, RP11-326C3.16, SLC25A15P3, ERMARD, HVCN1, TSKU, CLEC4GP1, NREP, COQ6, AC104451.2,
MTND4P6, RP11-158M2.6, CLCN3P1, RP11-367O10.1, PPIL3, BCHE, RP11-287J9.1, STX1B, CNN3, TMEM150A, NDUFAF4P1, OR10AA1P, RERE, CRYGS, PPOX, HSPA1B, RAD50, ITGA9, RAC1P4, TOMM20P4, RP1-228P16.7, ABCF1, ADAMTS7, NMNAT3, AC010150.1,
AMZ2P1, SLC39A10, C8orf44-SGK3, IFI27L1, CC2D2A, P4HA2, DUTP6, NFIL3, CYSLTR2, MRPL49P1, BRF2, RP11-382H24.2, ZNF700, GGN, RPL17P51, PLCXD2, GAPDHP44, KLHL32, FANCD2OS, SPHKAP, UBXN4, EXOC3L4, MED13, M1AP, PEX11A,
RP11-597D13.7, CYP4V2, ATP6V1G1P7, NPM1P13, VIRMA, OSER1, NUP62, ZNF717, BRD3OS, GIGYF2, MYBPHL, CTSLP2, RP11-578F21.1, LCN12, INTS15, BLOC1S3, ACTR1B, ABHD14A-ACY1, YBX2, C1D, PLEKHJ1, COX10, CISD3, RTEL1-TNFRSF6B, JHY,
LST1, PPM1E, NFYC, COPG2, SMDT1, GDNF, KMT2E, AK5, AC004938.5, GDF10, MTCYBP32, PKDCC, SHOC2, GRIK2, PCDH10, CPN2, RP11-486M3.3, HTR2C, HHIPL1, RP11-1281K21.10, EPHA5, TSLIG2, CRELD1, LUZP2, PPIG

Transcription factor: TSHZ1 (teashirt zinc finger homeobox 1)
